Organism: Homo sapiens
Source: DisGeNET, all sources
Class: Disease or Syndrome

Score 0.3 or more (3):
AQP2, AVPR2, PRKCA

Score 0.1 to 0.3 (1):
AVP

Score below 0.1, mostly text-mined (7):
- COX8A (cytochrome c oxidase subunit 8A)
- MT-CO2 (mitochondrially encoded cytochrome c oxidase II)
- PDE4A (phosphodiesterase 4A)
- PLG (plasminogen)
- PTGS2 (prostaglandin-endoperoxide synthase 2)
- FGF23 (fibroblast growth factor 23)
- MTCO2P12 (MT-CO2 pseudogene 12)

Disease: Congenital Nephrogenic Diabetes Insipidus
UMLS: C0677501
